autosomal dominant nonsyndromic deafness 71
Rattus norvegicus, Alliance of Genome Resources disease annotations

An autosomal dominant nonsyndromic deafness that has material basis in heterozygous mutation in the DMXL2 gene on chromosome 15q21.

Identifier: DOID:0080267
Synonyms: autosomal dominant deafness 71; DFNA71; HEARING LOSS, AUTOSOMAL DOMINANT 71
Parent terms: is a autosomal dominant nonsyndromic deafness
Evidence codes: IEA electronic annotation

Associated genes (1):
- Dmxl2 (Dmx-like 2): implicated via orthology, IEA based on DMXL2 (Hsa)
